Organism: Homo sapiens
Source: ChEA3 tissue library, hematopoietic
Content: genes co-expressed with the factor in samples of this tissue

Co-expressed genes (300):
RP11-32A1.2 RP11-134E15.1 NRG2 BTC CTC-295J13.3 CTD-2320J21.1 RP11-788A1.1 RP11-403I13.9 SYS1-DBNDD2 RP11-586D5.3 YY2 PDE4DIPP4 ST6GAL2 RP11-508N22.11 CH17-258A22.4 TCF12 CTD-2282P23.1 BRD7 RP11-732A19.1 FMO6P AF011889.5 RP11-126D17.1 CH17-260O16.1 SPIN3 BMERB1
HPD AC005786.3 PGAP4 ZXDA CTD-2313J17.3 SEPTIN7P3 CEP126 SLC24A3 ORC3 DCTD MRPL10 ZBTB4 TGFBRAP1 ATF3 ZDHHC1 C1orf21 H2BC8 TRBV27 MRPS31P5 RP11-274J15.2 RP11-325O24.1 ARL11 CHMP4C RPS15A HERC6
CLEC9A SOCS2 POLK AC074117.13 RP11-353N4.5 CLUL1 RTL8A ARL6IP1P3 MRPL24 ANP32D PML HOXA2 MAMDC2 PPATP1 H3-3B SPNS2 UBR5 LY96 RP5-878I13.1 TRBV10-2 RIGI HOXC4 DDX3X RP11-312P21.2 RP11-6C10.1
SPINK2 ATAD1 IGSF10 RP11-798G7.4 TMEM64 RPS18 THBS3 NPM1P51 RPS3A DMRTC2 GNA15 AADACL2 KLHL9 MTURN RPL12 EMP1 ARHGAP12 ETS2 RP11-995C19.2 FLT3 RP11-173E2.1 PMFBP1 KANSL2 RPL34 CD99
RP3-522J7.5 RAD17P2 IQCF1 NAT10 GRIK5 DUSP10 CHRNB1 EEF1A1 MNMIP1 RPL31 KCTD9P1 KLF6 RPS23 RPL9P8 AREG CPXM1 AC019084.7 CCDC25 TMEM126A RPL5P28 CAT RP11-278L15.6 TAGLN2 PSMC2 GAL3ST2
RPL10A RRP8 ZNF723 AC012314.1 AC012314.2 AC012314.3 AC012314.4 AC012314.5 AC012314.6 FAM181B ROBO3 RAC1P7 GRID2IP CTB-1048E9.7 NUMBL RHPN1 LUZP1 CRIP2 ABHD1 EIF3E CD34 SUMO2P19 EEF1GP4 CCNT1 SNTB1
LAMB2 MED12L COMMD2 TPRKB RP11-494K3.2 PER1 HOXB3 RUNX1 RPL39P5 BEND4 RPS27A CNST JAM2 EIF5AP4 IGHD3-10 VIM HOXB2 FAH TRBVB HOPX RPS3 RPL29 RPSAP76 H1-10 PARD3
JUN FOSB OSGIN2 CIRBP AF131216.1 TNFRSF4 SLC18A1 MBOAT7 IGHD2-8 PHF1 RPS4X TAS2R42 FAM234A NYNRIN ZFAND1 ZFP62 AC013461.1 COL4A5 SELENOP RP11-1174L13.2 ATN1 TEK RPL39 NR4A2 MCL1
NPTX2 RPL32 PHOSPHO2 CFAP276 TPT1 RP11-54O7.10 MSI2 ZNF594 TSC22D3 SH3BGRL TRIQK ABLIM1 PQBP1 PACS1 ANXA1 SNX33 SEPTIN6 ADGRG1 RPL21P104 TMEM35B KRT17P2 PTTG1IP IGF2BP2 FOXC1 CREB3L2
CD44 BEX5 PRDM11 ANKRD28 RPL30 PRR29 CYP7B1 LRCH2 IFFO2 ACKR3 TUBA1A ZNF395 RAB37 RPL7AP8 RPL10AP6 KLF2P1 EIF1 HOXA7 CSRNP1 DDAH2 SINHCAF SCHIP1 AMD1 PTGER4 STX5
PRKCQ ALG10B TULP2 ING4 KB-1683C8.1 RPL35A TCF7L2 SLC25A29 ZNF219 H2BC20P YIPF3 POLR1F H1-0 CTDSP2 SNAI1 MPDZ FRG1CP SYNGAP1 RPL3 NR4A1 FOSL2 RPLP0 RP11-476C8.2 RNF220 CHPF2
EEF1G AC213203.1 RP11-506B6.5 BHLHE40 MEAF6 AC016582.2 STMN3 FAM30C MLF2 RPL26 MED28P2 RPS6 CTC-575D19.1 SMIM17 SRI RPS14 KLF2 PDE6G RALGDS NEK9 RPL17 YBX3 RPL5 CD82 CCDC43

Transcription factor: TSC22D1 (TSC22 domain family member 1)
